Organism: Aspergillus nidulans FGSC A4
Source: Gene Ontology annotations
Aspect: biological process
Evidence codes: IMP mutant phenotype

Genes annotated directly (2):
- mpkB (mitogen-activated serine/threonine-protein kinase mpkB): acts upstream of or within, IMP PMID:18378656
- ANIA_08741 (protein mtfA): acts upstream of or within, IMP PMID:24066102

Further genes annotated to more specific terms (7):
fadA, fphA, laeA, palA, palB, palC, palF

GO term: positive regulation of penicillin metabolic process
Any process that activates or increases the frequency, rate or extent of the chemical reactions and pathways involving any antibiotic that contains the condensed beta-lactamthiazolidine ring system.
Identifier: GO:0033246
Synonyms: positive regulation of penicillin metabolism
Parent terms: is a regulation of sulfur metabolic process; is a regulation of secondary metabolic process; is a positive regulation of small molecule metabolic process
Regulates: positively regulates penicillin metabolic process
Child terms with annotated genes: positive regulation of penicillin biosynthetic process (7)
